Organism: Sus scrofa
Source: Gene Ontology annotations
Aspect: biological process
Evidence codes: IBA biological aspect of ancestor

Genes annotated directly (1):
- SART1 (spliceosome associated factor 1, recruiter of U4/U6.U5 tri-snRNP): involved in, IBA

GO term: maturation of 5S rRNA
Any process involved in the maturation of a precursor 5S ribosomal RNA (rRNA) molecule into a mature 5S rRNA molecule.
Identifier: GO:0000481
Parent terms: is a rRNA processing
